Set: Pos Reg Adaptive Imm Response Based on Som Recomb of Imm Recs Built Fm Immunoglobulin Superf Dom (GO:0002824)
Species: Homo sapiens
Database: Enrichr library GO Biological Process 2026
Set type: genes annotated to a Gene Ontology biological process
Resource: http://www.geneontology.org/

Genes (14):
- CARD9 (caspase recruitment domain family member 9)
- CCR2 (C-C motif chemokine receptor 2)
- CD4 (CD4 molecule)
- CLEC6A (C-type lectin domain containing 6A)
- CLEC7A (C-type lectin domain containing 7A)
- IL12B (interleukin 12B)
- IL12RB1 (interleukin 12 receptor subunit beta 1)
- IL1B (interleukin 1 beta)
- IL23A (interleukin 23 subunit alpha)
- IL23R (interleukin 23 receptor)
- NLRP10 (NLR family pyrin domain containing 10)
- PRKCQ (protein kinase C theta)
- SLC11A1 (solute carrier family 11 member 1)
- ZBTB1 (zinc finger and BTB domain containing 1)
